Organism: Caenorhabditis elegans
Source: WormEnrichr library GO Biological Process 2018
Set type: genes annotated to a Gene Ontology biological process

Genes (61):
spsb-1, rpn-1, ufd-3, Y54E10A.11, ubc-20, pbs-5, wdr-23, ubc-22, rpn-2, cdt-2, pas-2, pas-1, rpn-5, rad-23, bath-42, pbs-3, maea-1, siah-1, rpn-8, gid-2, wwp-1, rpn-7, bath-44, F37A4.5, pas-6,
pbs-7, ddb-1, bath-43, ubc-12, ubc-1, mel-26, hecw-1, ubc-21, Y57A10A.31, spsb-2, pas-7, rpn-11, rpn-12, ubc-3, Y92H12A.2, pbs-1, pbs-2, C28G1.10, fsn-1, ubc-7, pas-5, pas-3, ubxn-2, rpt-4, pbs-4,
T28B8.3, pas-4, ncl-1, rpn-10, pbs-6, cul-4, ubc-16, psme-4, lin-41, nhl-1, bath-41

Gene list: proteasomal protein catabolic process (GO:0010498)
